# RNA polymerase I core binding

Organism: Gallus gallus
Source: Gene Ontology annotations
Aspect: molecular function
Evidence codes: IDA direct assay; IEA electronic annotation

Binding to a RNA polymerase I core enzyme, a multisubunit eukaryotic nuclear RNA polymerase typically composed of seventeen subunits.

Genes annotated directly (2):
- ERBB2 (erb-b2 receptor tyrosine kinase 2): enables, IEA
- SPTY2D1 (SPT2 chromatin protein domain containing 1): enables, IDA PMID:23378026

Identifier: GO:0001042
Parent terms: is a RNA polymerase core enzyme binding
